# Abnormal Kidney Development MP:0000527

Organism: Mus musculus
Source: Enrichr library MGI Mammalian Phenotype Level 4 2024
Set type: genes associated with a phenotype
Resource: http://www.informatics.jax.org/

Genes (67):
Twsg1, Gdf11, Cited2, Wt1, Foxd1, Mmp14, Fgf7, Parva, Agtr2, Fgfr2, Fras1, Mafb, Dchs1, Fgfrl1, Wnt4, Npnt, Jmjd6, Galc, Lama5, Stk36, Bdkrb2, Lrp4, Slit2, Fat4, Xdh,
Rspo2, Notum, Lamc1, Ret, Itga8, Pskh1, Bag6, Emx2, Cdh4, Axin1, Gdnf, Fryl, Cdk13, Lifr, Six2, Sall1, Adamts18, Cilk1, Grip1, Osr1, Nmnat2, Slc19a1, Bmp4, Trps1, Bcl2,
Gpc3, Foxc1, Ptgs2, Dlg1, Amer1, Dspp, Wnt9b, Tcf21, Cdh6, Gfra1, Arl3, Hs2st1, Pax2, Frem1, Six1, Kif26b, Bmp7
